Disease: Pleural Effusion, Malignant
Species: Homo sapiens
Database: DisGeNET, all sources
UMLS: C0080032
Class: Disease or Syndrome

Score 0.1 to 0.3 (3):
CEACAM5, EGFR, VEGFA

Score below 0.1, mostly text-mined (116):
IL2, KRAS, ADA, ALK, CXCL8, CD274, ROMO1, CDKN2A, ENO2, FGF2, IL1B, IL6, IL17A, KRT19, MUC1, ROS1, CCL22, CXCL12, IL17D, IL27, H3P10, ALPP, APC, XIAP, APOE,
AREG, ATHS, BCL2, BRAF, CAPN1, CD247, CD5, MS4A1, CDH1, CEACAM3, CEACAM7, CHI3L1, CSF2, ACE, ERBB2, ESR1, ETV4, PTK2B, FOLH1, HMGB1, HP, HSP90AB1, IFNA1, IFNA13, IFNG,
IL2RA, IL10, IL15, ISG20, KDR, KIF5B, LCN2, MDK, MMP1, MMP9, MUC2, MUC5AC, MYC, NPC1, PLAU, PSG2, PTHLH, PTPRC, RAC1, RET, CCL2, CCL11, CXCL11, SHOX2, SLC2A1,
SLPI, ST2, TERT, TIMP2, NKX2-1, TK1, TLR2, TNF, CCDC6, BAP1, EBAG9, CD163, DLEU1, WFDC2, POSTN, SEPTIN9, CCL27, ESM1, FSTL1, WIF1, ATRNL1, PDLIM3, TMEM97, EML4, FOXP3,
TLR8, KRT20, NAT10, MYDGF, KIDINS220, MAP9, ASRGL1, COL18A1, IL33, NUTM1, MIR198, MIR21, MIR24-1, MIR93, LINC01672, MIR4772
